GO term: activin responsive factor complex
Species: Xenopus tropicalis
Database: Gene Ontology annotations
Description: A transcriptionally active complex that binds to an activin response element (ARE) in the promoter of target genes, and is composed of two SMAD2 proteins, one SMAD4 protein and a Forkhead activin signal transducer (FAST) transcription factor.
Identifier: GO:0032444
Synonyms: ARF complex
Parent terms: is a RNA polymerase II transcription regulator complex
Aspect: cellular component
Evidence codes: IBA biological aspect of ancestor; IEA electronic annotation

Genes annotated directly (3):
- foxh1 (forkhead box H1): part of, IEA; IBA
- vegfd (vascular endothelial growth factor D): part of, IBA
- LOC101730723 (forkhead activin signal transducer 3-like): part of, IEA
